Organism: Gallus gallus
Source: Gene Ontology annotations
Aspect: molecular function
Evidence codes: ISS sequence or structural similarity

Genes annotated directly (1):
- HSP90AA1 (heat shock protein 90 alpha family class A member 1): enables, ISS

Further genes annotated to more specific terms (3):
CAV1, ATP2B4, F1NKG5

GO term: nitric-oxide synthase regulator activity
Binds to and modulates the activity of nitric oxide synthase.
Identifier: GO:0030235
Synonyms: nitric oxide synthase regulator activity
Parent terms: is a enzyme regulator activity
Child terms with annotated genes: nitric-oxide synthase inhibitor activity (3)
